# sensory perception of light stimulus

Organism: Canis lupus familiaris
Source: Gene Ontology annotations
Aspect: biological process
Evidence codes: IBA biological aspect of ancestor; IEA electronic annotation

The series of events required for an organism to receive a sensory light stimulus, convert it to a molecular signal, and recognize and characterize the signal. This is a neurological process.

Genes annotated directly (1):
- USH1G (USH1 protein network component sans): involved in, IEA; IBA

Genes annotated directly: involved in, IEA (8):
- ADGRV1 (adhesion G protein-coupled receptor V1)
- CDH23 (cadherin related 23)
- CLRN1 (clarin 1)
- GRM6 (glutamate metabotropic receptor 6)
- MYO7A (myosin VIIA)
- PCDH15 (protocadherin related 15)
- PDE6D (phosphodiesterase 6D)
- WHRN (whirlin)

Further genes annotated to more specific terms (72):
CRYBA2, RGR, ATF6, OPN4, CNGB3, RRH, GUCA1C, UNC119, RPGR, RDH12, CRYBB3, SLC24A1, CRYBB1, CNGB1, TULP1, LOC609894, CRYGD, TH, CRYBA1, GUCA1B, GNAT1, PDE6A, PRPH2, CRYBB2, CABP5,
GPATCH11, PDE6B, RS1, IMPG2, CRYGS, GPR179, OPN1SW, GNAT3, CCDC66, KCNK9, IMPG1, GUCA1A, CRYGA, CACNA1F, ARR3, NYX, GNAT2, NXNL2, CABP2, BBS2, PDE6H, RDH11, GUCY2F, COL1A1, GRK1,
PRCD, RGS9BP, ABCA4, CRYGC, CRYBG3, RPE65, PDE6G, CACNA2D4, CRYAA, PDE6C, CRYGN, RD3, TRPM1, CRYGB, ROM1, OPN1LW, RHO, CRYBA4, CABP4, OPN5, OPA3, CEP250

Identifier: GO:0050953
Parent terms: is a sensory perception
Child terms with annotated genes: visual perception (75); detection of light stimulus involved in sensory perception (14)
